Organism: Arabidopsis thaliana
Source: Gene Ontology annotations
Aspect: biological process
Evidence codes: IBA biological aspect of ancestor; IEA electronic annotation; IMP mutant phenotype

Genes annotated directly (7):
- SPS1 (solanesyl diphosphate synthase 1): acts upstream of or within, IMP PMID:23913686 | involved in, IBA; IEA
- ABC4 (UbiA prenyltransferase family protein): acts upstream of or within, IMP PMID:15686525
- HST: acts upstream of or within, IMP PMID:16989822 | involved in, IBA
- SPS2 (solanesyl diphosphate synthase 2): acts upstream of or within, IMP PMID:23913686 | involved in, IBA; IEA
- AT5G09820 (Plastid-lipid associated protein PAP / fibrillin family protein): acts upstream of or within, IMP PMID:26432861 | involved in, IBA
- PDS1 (4-hydroxyphenylpyruvate dioxygenase): acts upstream of or within, IMP PMID:8718624
- APG1 (S-adenosyl-L-methionine-dependent methyltransferases superfamily protein): acts upstream of or within, IMP PMID:12787252; IMP PMID:14508009 | involved in, IBA

GO term: plastoquinone biosynthetic process
The chemical reactions and pathways resulting in the formation of plastoquinone, a lipid-soluble electron-transporting coenzyme present in the chloroplast.
Identifier: GO:0010236
Synonyms: plastoquinone anabolism; plastoquinone biosynthesis; plastoquinone formation; plastoquinone synthesis
Parent terms: is a quinone biosynthetic process
